PFOCR Pathways 2023
Organism: Homo sapiens
Source: Enrichr
Each entry lists genes read from a pathway figure of a published paper.

ATG16L1, ADAM10, MLKL, ATG5, ATG12 (PMC7205878 F2)
SMAD3, SMAD2, SMAD5, SMAD4, SMAD1 (PMC4364277 F1)
SRC, PXN, ILK, GIT2, ARF6, CDC42, VCL (PMC7795776 F5)
PTPRF, RAB21, SNX17, RRAS, PGC, RAB11B (PMC7054750 F1)
GHR, IRS1, RHEB, IGF1, IGF1R (PMC3250080 F1)
SREBF1, ACLY, SCD, FASN, SCAP, MTOR (PMC4366240 F7)
ABCA1, SCAP, ABCG1, APOE, NPC1, DHCR24, DHCR7, LDLR (PMC6144938 F3)
DUSP6, EGF, HGF, SPRY2, BRAF (PMC4367602 F2)
BAD, PTEN, IGF1, PDK1, MTOR, IGF1R (PMC4367644 F1)
AXL, TAFAZZIN, NF2, CCN2, CCN1, LAT (PMC4367659 F1)
RNF43, APC, LRP6, AXIN2, LRP5, LGR5, LGR4 (PMC7697568 F3)
PCNA, RAD51, FANCL, FANCD2, RAD18, BRCA1, BRCA2 (PMC4369322 F1)
ATIC, FPGS, GGH, ITPA, TYMS, SLC19A1, DHFR (PMC4369651 F1)
SFRP4, SFRP2, WNT3A, WNT5A, ROR2, DKK2, DKK3 (PMC4369672 F2)
ASS1, GLS2, TPH1, SHMT1, ASL, PHGDH, BCAT1 (PMC4657121 F1)
TH, PTER, FADD, MMUT, TAB2 (PMC7642714 F9)
GSK3B, RPS6, IGF1, ESR1, MTOR, IGF1R (PMC4371960 F6)
CCND1, NRIP2, AXIN2, RORB, TCF4, RORA (PMC5282884 F7)
CBX7, HMGA1B, HMGA2, PPP2R2A, HMGA1, TGFBR3 (PMC4373383 F1)
IL33, CD4, CCL12, TSLP, IL25, CCL2, MLN (PMC4373397 F2)
SST, CCND1, BAD, BAX, TSC2, TSC1, PDK1 (PMC4373477 F2)
PAK2, PAK1, FMNL1, RAC1, DAAM1, PAK3, CDC42 (PMC4373664 F1)
SMAD3, STAT3, PTEN, DKK1, TLR4 (PMC4373890 F2)
MYD88, STAT1, TRAF6, TLR9, TRAF3, IRAK4 (PMC4374755 F7)
EGR1, DIAPH1, RHOA, SRF, CTNNA1, CD14, TLR4 (PMC4374983 F2)
POMC, STAT3, NPY, AGRP, JAK2 (PMC4375782 F8)
RHEB, MLST8, PTEN, TSC2, TSC1, PDK1, DEPTOR, MTOR (PMC4375924 F5)
PTH, WNT10B, CD40, LRP6, LRP5 (PMC4376617 F7)
SOX2, BAD, CDK2, BAX, PTEN, NANOG, MDM2 (PMC7402325 F3)
AR, IL6, TOLLIP, IFNG, LBP, TIRAP, FADD, IRF7 (PMC3533466 F1)
SRC, PTPRT, CAD, STAT3, PTPN11 (PMC4377308 F3)
CBS, GOT1, CTH, SOST, SUOX, CDO1, PAPSS2 (PMC4377868 F1)
LDHD, LDHB, LDHA, PKLR, DLAT, ALDOC, ALDOA, PLAA (PMC3412962 F4)
EEF2K, PIK3IP1, IGF1, EEF2, MTOR (PMC4380398 F7)
GLUD1, GOT2, GOT1, ME2, ME1, MDH1, KRAS (PMC4381889 F4)
MYD88, BCL6, FAS, TLR4, ICOS (PMC4381970 F3)
APP, NSF, GABARAP, RDX, MSN, CP, EZR, GPHN (PMC5395355 F2)
UGT2B15, CYP2D6, CYP1A1, CYP3A4, CYP2C19 (PMC4382528 F2)
MPI, FADD, CRK, GRB2, BID, CDC42 (PMC4383156 F5)
CXCL12, CDH1, MET, SNAI1, TYR (PMC7563118 F6)
